Organism: Saccharomyces cerevisiae S288C
Source: Gene Ontology annotations
Aspect: molecular function
Evidence codes: IEA electronic annotation; IMP mutant phenotype

Genes annotated directly (2):
- SWC3 (Swc3p): enables, IEA
- SWR1 (chromatin-remodeling protein SWR1): enables, IMP PMID:14645854

GO term: ATP-dependent H2AZ histone chaperone activity
A histone chaperone that mediates the exchange of histone H2A-H2B dimer and histone H2AZ-H2B dimers in a nucleosome, driven by ATP hydrolysis. Some chaperones insert H2AZ-H2B dimers and remove H2A-H2B, while others do the opposite.
Identifier: GO:0140849
Synonyms: ATP-dependent H2A.Z histone chaperone activity
Parent terms: is a ATP-dependent histone chaperone activity
